microRNA set: PSEN1
Species: Rattus norvegicus
Database: miEAA, miRTarBase mature

microRNAs (1):
- rno-miR-375-3p
